Transcription factor: NFATC2 (nuclear factor of activated T cells 2)
Species: Homo sapiens
Database: ChEA3 tissue library, fibroblast
Content: genes co-expressed with the factor in samples of this tissue

Co-expressed genes (300):
UBD, OR2I1, XIRP1, IRF8, C11orf96, TNN, CD74, GUCY1A1, COL6A5, TSPAN7, TGFB3, REPS2, STUM, SELP, COL10A1, HOXC12, ZFHX3, FOSB, NR4A3, LCP2, SLAMF8, SPARCL1, TEX101, BMP8B, ATF3,
CSRNP1, NOD2, GEM, RASD1, CXCL9, OLFML2B, MYF5, KIAA1217, BARX1, EGR3, ZFP36, ZIC5, GBP5, PAX7, CCKAR, LGALS9, FMO1, SERPING1, CX3CL1, FMOD, COL6A6, CXCL13, MMP7, C4B_2, CCR1,
IGHV5-51, XXBAC-BPG181B23.6, PNRC1, KLF4, TDO2, AC233755.1, C4A, BHLHE40, CHST15, PI15, TNFSF11, JUN, ENPEP, NR4A1, JUNB, PTGDR, UGT1A4, MMP11, GGT5, PTPRE, GSG1L, PKNOX2, TNFAIP3, EPSTI1, CXXC4,
FCER1G, CCL19, RP11-466P24.5, NKD2, GH1, TYMP, LEF1, JUND, ADAMTS4, TSPAN11, HEY2, RNF144A, KRTAP21-4P, XXBAC-BPG116M5.17, HLA-DRA, VSIG10L, SLC6A3, CSTP1, POU3F3, CEBPB, NFATC1, PER1, CCN4, FMO2, HLA-DRB4,
F13A1, ASPN, HSPA1A, HSPA6, KDM6B, CD55, TRAJ17, HSPA7, SOCS3, C2, SH2D2A, RP11-642E20.3, CH507-42P11.8, IGHV4-34, LST1, DTX1, AEBP1, CCR5, COX4I2, TPBGL, SPON1, GBP2, FCGR3A, TNFSF10, RNF19B,
HLA-F, PFKFB3, OR5BE1P, PMEPA1, MARK2P6, RP11-686D22.10, OR10G3, MMP13, C8B, PDZRN4, TAMALIN, C1QA, MAFB, IGHD, ARC, RP1-57E3.1, HTRA3, GOLM1, IGLV3-25, PPBPP1, CD8B2, GUCY1B1, HEYL, GSC, LDLRAD4,
HLA-DRB3, FZD10, CYP7B1, SCT, UNC5C, DLL1, HLA-DRB1, FNDC1, NFKBIA, PLXDC1, LHX8, DISP2, RP11-44N21.2, TPPP3, RP5-892F13.2, CPXM1, NCF4, HCK, PLEK, GARIN4, THBS4, DNAJB1, IGKV1-33, CXCL2, BMP8A,
CIMAP1B, MRC1, DUSP1, COX6CP17, POU5F1, C1QTNF6, CCL18, IER3, IGKV1D-16, DEFB4B, SH3PXD2B, BST2, FOXO1, RP11-583F24.5, ARRDC2, CYTIP, CDH23, AFAP1L2, SDK1, CRYBB1, PLCL1, IGKV1-39, C4B, GLIS3, C1QC,
CH17-224D4.1, CHRDL2, CRISPLD2, SLED1, RP11-777B9.5, ADAMTS2, CH17-224D4.2, TMIGD3, RP11-43P8.2, C1QB, RNF148, SERPINB3, SASH3, IGLV1-44, SFRP2, KLF9, TRIB1, OR51D1, FCAMR, AXIN2, CD86, HLA-V, IGLV2-11, MRGPRD, KIF18BP1,
WDFY4, ZNF469, HAS1, BHLHE41, FAM20A, PDLIM3, MEIS2, ANO1, TRAJ35, ETS1, TTLL5, OR10AC1, GBP4, EDNRA, AC010184.1, SPIC, BTNL3, SYNDIG1, WIPF1, IGKV1-12, CYCSP41, ITPRIP, FGD5, TOMM20P2, IGLV3-10,
ATP6V1G1P6, PCDH19, ZSWIM4, SPSB1, PLEKHG1, RP11-432M8.2, FMNL3, CXCL14, ADGRG3, AC006445.1, RP11-129I12.3, TNIP1, EGFL6, APOL1, SPRR2A, CST1, SP8, IGHV1-3, C3, MXRA5, THEM7P, TSKU, TBATA, TNFRSF6B, HIVEP3,
CEBPD, MNDA, GAS7, RP11-603B24.2, LONRF3, RARRES2, CADPS2, IGLV3-1, VCAM1, SAPCD2P1, ENTPD1, EPYC, RP11-57B24.2, PRF1, BGN, HLA-E, LGI2, IGLL5, IGHV4-39, CASKP1, GSN, GBP1, SPRR2C, F5, IL10RA
